ISG15 ligase activity
Mus musculus, Gene Ontology annotations

Catalysis of the transfer of a ISG15 to a substrate protein via the reaction X-ISG15 + S = X + S-ISG15, where X is either an E2 or E3 enzyme, the X-ISG15 linkage is a thioester bond, and the S-ISG15 linkage is an isopeptide bond between the C-terminal amino acid of ISG15 and the epsilon-amino group of lysine residues in the substrate.

Identifier: GO:0061662
Parent terms: is a ISG15 transferase activity; is a ubiquitin-like protein ligase activity
Aspect: molecular function
Evidence codes: IMP mutant phenotype

Genes annotated directly (1):
- Herc6 (hect domain and RLD 6): enables, IMP PMID:40184173
